Organism: Mus musculus (genes given as human orthologs)
Source: Harmonizome dataset Allen Brain Atlas Adult Mouse Brain Tissue Gene Expression Profiles
Set type: tissue
Association: gene-tissue associations by differential expression of gene across tissues
Measurement: gene expression by in situ hybridization

High expression (732):
BRD9, PPP1R3B, CD44, RXFP1, CDC25B, IL1RAPL2, ACOT1, CNEP1R1, BNIP1, GPCPD1, TRIM23, DPPA2, ANXA7, TRPV6, OXR1, L3MBTL3, UBE2Q1, GRM2, ATP10A, SNX5, TMEM44, VMO1, BMAL2, CPE, HS6ST3,
SERINC1, KLF5, GPD2, HSD17B6, EDAR, ADGRG2, ARL8B, ABCA6, ZNF593, TRPC4AP, LACTB, TRPS1, TEX264, ANGPT1, ACVR1B, CCDC148, DDX25, PTPRK, MDFIC, AGBL4, ENOPH1, IPO11, SLC17A5, MCM7, TCEAL5,
AFDN, PTPRN2, STAG1, GAPDHS, PURB, PGAM5, NDEL1, ZNF366, GAL3ST3, VPS50, WARS1, FYB2, DCC, YME1L1, ACTR1B, ARSB, DENND4A, DDX54, PRLHR, CRK, OS9, MAPK8, UBIAD1, RBFA, MACO1,
FERD3L, PDE4A, MOB1A, CSF3R, FBF1, GPKOW, ATP13A1, ZNF648, TAF9, CREB3, CFAP52, UMOD, PLCH1, GMIP, BMP3, CPT1C, COMMD4, ROGDI, AFG3L2, GPR61, C6orf141, ENY2, ASGR1, SLC10A7, TEX26,
CDH20, PTCRA, PODNL1, EPHA3, FGF2, CTPS2, KAT14, SIGLEC10, KIFAP3, POLA2, RXRB, IRX6, MTBP, PAWR, PPP4R3B, C1orf116, RNFT2, MOV10L1, CDH2, FETUB, ANKRD12, LARP6, GOSR1, LRRC56, VDAC1,
ZFP64, SLC8A1, COA5, RITA1, NAA20, PCK2, MED20, DSC3, IREB2, URI1, MZB1, NECAB1, MRPL55, TRIB2, SUGCT, CEMIP, MACROD2, TIMM21, SOBP, COBLL1, HCAR1, TMUB2, SSU72, SCN11A, CD68,
METRNL, GMPR2, NCEH1, AMBRA1, RAB19, DDX42, YBX3, ADNP2, FOXD3, ZBTB33, XPOT, SLC30A4, TGFBRAP1, FDFT1, FLJ22184, ELL2, TPD52, WDR33, CTSG, SFXN3, RUBCN, FKBP8, LMBRD1, NLRP6, ZDHHC7,
TVP23B, PTGES3L, AP3B2, PPP2CB, NFU1, PHF1, ILF2, ACSS3, ATRIP, MRPL37, RB1, MCU, MEN1, USH1C, BRINP3, ALDOA, CENPT, USP10, SNCB, MUCL3, MYBPC1, LLGL2, LPCAT3, LHX2, BCL2L11,
PLXDC2, EFR3A, PXMP2, CBY3, RIPPLY2, KPNA3, ADORA1, RTN3, GPR143, RCE1, UNC13B, NUP62, EIF2AK4, SLC25A44, CCDC182, ARF1, ZDHHC21, IL31RA, RNF185, VPS26A, NEIL3, SYNGR1, CAD, PCF11, CKAP2,
JAG2, ASAP1, ROS1, ADCY8, GORASP1, SLC1A2, TMEM138, CBLN4, VAMP2, LHFPL1, TRPC5, CNTD1, ZNF236, RPUSD1, TXNDC15, SAMD7, PSMD2, UTS2R, CLCA1, OLA1, PTPN6, MRPL50, TRAPPC3L, BRD7, HGF,
YJU2, A1CF, RP9, MROH6, ARFGAP3, CHRD, CMBL, ST3GAL1, SLC52A2, ATAD1, DBT, MAP3K21, FANCG, DGLUCY, WDR83, DPY30, HTR1A, HSH2D, SCN2A, TMEM38A, TIPE3, RBM15B, TMEM117, CNNM3, CNRIP1,
MSTN, CADM2, FNDC3A, SATB1, PSMC3, LRFN4, CDH10, BNIP3L, NUCKS1, ARL8A, DYNLL1, CXCR4, RTN4, FAM110D, DDX19A, RBCK1, TCF4, PLA2G15, SARS2, GINS3, HOXD1, RBM39, PTX3, MAN2B1, SIKE1,
SGTB, DSN1, USP7, ANGPTL7, CASP7, ARID4A, JAZF1, ARL6IP5, COX20, POLR1H, OTOL1, SPRED2, CD207, NACC1, PSD3, WWOX, CHEK1, NR4A2, HHIPL2, PKIB, CNTNAP3, ARL11, IFNE, ZC3H14, TBC1D24,
STARD6, TNPO3, MIOS, NCALD, SLC25A36, ASRGL1, ZER1, GPN1, STK38, RGS3, RALGAPA1, WFDC8, LRWD1, PIBF1, SLC25A16, QPCT, MRPL40, FBXW7, PRKAA2, POLR2J, SRP14, TEX10, UNCX, SBDS, SPTBN4,
SLC17A4, GTF3C1, ANAPC7, GPR21, LARP1, GSK3B, TIMM8B, API5, GABRA5, CALHM4, GABPB2, EPHA5, TUSC2, STUB1, MFSD11, SINHCAF, DIO3, TCTN3, EIF4E, DLG1, NFYB, ABCA8, GRIK3, NOTUM, FEM1A,
SLC25A21, IFT22, SERPINI1, ATP6V1G2, KCNA2, CEP55, ZNF652, POLR3H, MEGF8, WDR1, MAPK14, GPI, DPCD, MTDH, MPV17L, PRICKLE3, POLR1C, PGGT1B, TIMD4, ATP5F1D, MMADHC, SH3BP1, R3HDM2, RUNDC3B, RTF2,
SLC6A7, EFNA2, SEC14L3, DNAJB13, EEF1AKMT1, MYCT1, GSPT1, PPP1R15B, MINDY2, PHF10, NUB1, LCN12, MRPS33, LIMA1, SLITRK1, PBX2, GNG12, CCNY, TLE4, GXYLT2, OSBPL10, FBXO42, CCDC39, KIF15, FLVCR1,
SLC3A2, EEIG1, SEC16A, CYB561, PTH2R, SPOUT1, H1-0, LRRTM1, RGS18, GPR155, PRR15, SLC30A7, HIC1, HIGD2A, SEMA6B, TNNT3, LEMD3, KIF2A, SPINK5, BMP8A, PHYHIP, STRBP, EDA2R, FGR, MVP,
PSMA5, EXPH5, BARX2, CEP170B, DLGAP4, OGA, ZC3H12B, NOAZFP, NPM2, TMEM247, TFPT, NUDCD3, RIPOR2, DAB2IP, SYNJ2, THPO, TMEM121B, ZC3H7B, SCHIP1, ECI1, DNAJA1, LYSET, SELENOT, UCHL5, KLK7,
PFDN1, RCOR1, QRFPR, CLDN1, OXGR1, FSTL4, LRRC8B, MPV17, ZNF560, RAB10, ECD, PCDHB12, SHTN1, ZKSCAN8, PACS1, TMEM50A, NCKAP1, LARS1, CLEC4F, ATG12, GEMIN8, CLCN2, TAFA2, KRT24, POLR3C,
CYBA, SH2D1B, EPHA4, TMA7, SEC22A, CALN1, NT5M, TPPP, MED24, MAN2A1, TMEM178A, HNRNPUL2, AHRR, GPR12, CCDC59, KPNA6, CHMP1A, SIRPA, F7, PODN, ZNF446, SRMS, GALNT2, RNF212, GLOD4,
TCEAL6, TP53I11, CCNH, PPP2CA, SCN4A, CREBRF, SLC19A3, SPRY1, IDH3A, IRAK4, NEURL1B, C8orf34, IGFBP5, ST3GAL5, LAMA3, FBXL21P, TMEM229A, DUSP29, TMEM256, KIFBP, ARX, RPL7L1, PGM2, POLR1B, PACSIN1,
SNX10, ATP5MK, SPMIP8, RAB7A, C1QTNF4, CDRT4, DUSP26, UIMC1, SPC24, PITX2, ZNF395, PPM1L, WSB2, RIMBP2, SLC35C1, POLR1E, ARFIP2, CCDC169, TTC21B, MYO9B, BOP1, JPH4, YKT6, NFIX, RPH3AL,
G6PC2, IFNGR2, TBC1D8, CCN2, SCP2D1, NOL10, B3GNT4, RSF1, LIM2, HOXB3, ESRP1, OAZ3, PPIF, EBAG9, CFAP57, FBLN2, C5, OLFM2, SCNN1A, SCAI, SLC2A10, SLC16A5, SLC35D3, HP1BP3, SLC36A2,
PTPRE, DOK5, CPXCR1, OAF, FZR1, CREB3L4, SYTL1, FSTL3, DIS3L2, CDC50A, CPS1, TENT2, CCDC54, LNX2, ZNF281, POLR2C, SNX30, RAB20, PAIP1, FOXP4, HMCES, BBLN, SEL1L, CPSF6, MID1IP1,
TRIM71, DHTKD1, GLIS1, TTC19, EXTL1, GOLM2, TP53INP2, KLHL12, CNNM4, CARS1, VKORC1, COQ8A, ADGRA2, NSG2, CCL19, NUAK1, NQO1, SERP2, ZNF319, CAMK1, MAMSTR, ZNF655, YIPF7, SYP, ELK1,
TMCO5A, NAP1L3, ACKR3, TENT4A, SH3TC2, HEBP1, ZFYVE27, SLX4, PXDN, ATG10, PLA2G2D, LDAF1, NEURL1, ENDOV, GSG1L, TENM4, TMEM100, PTPRU, PRPF39, NTSR1, RPN1, DLAT, FGF6, CPNE6, SNX12,
WARS2, BMP4, MMS22L, SMAGP, NEUROD6, OCRL, SPRR1A, ARHGAP26, FOXN2, DNAH5, TBC1D7, MICU2, UBXN2B, ADAM17, CCKBR, CHDH, LIX1, CAV2, NFKBID, MAPRE1, ARV1, HS6ST1, CRISPLD1, TIMM17B, CDKL5,
JAML, SERTM1, PSPH, FH, GCK, LPAR4, LINGO1, ELF2, DPH7, ANAPC16, BCL2L2, SPRN, WDR13, BCLAF1, DNASE2B, RSPH6A, NPPC, CRYL1, NRAS, VTA1, KLHDC2, ACP3, LYRM9, GPR35, RTN1,
CYP8B1, ENGASE, PRKRIP1, PIM2, C12orf57, GARIN5A, NRP1

Low expression (719):
CACNA1C, TRNT1, TASP1, EXOC6, CWC15, PTX4, OR2AG1, TRIP6, TTLL12, FAM3B, TXNDC8, GPAT3, PPP4R1, SLC35A3, SRPK3, ZFAND2B, DIAPH3, TRIM9, RUSF1, GSTCD, RASL11A, ZNF205, CSDC2, CHRNA3, SLC30A10,
RRM2B, SLC5A9, GLP1R, CRYBA2, FAM221A, STOML2, AP2A1, NRIP2, PLCE1, LONP2, PADI2, FHIP2A, CLCA2, CLEC14A, TM9SF4, SYT15, MUSK, SPTSSA, ITPKB, ZSWIM5, DLEC1, SRD5A2, TSPAN7, MXRA8, ANXA1,
UQCRC2, ZC3H11D, FKBP9, SLC25A34, CCL11, RPE65, FBXO28, ZFHX3, GNG7, KCNE3, ANGPTL4, PAX2, DYNC1H1, RAB3IL1, DCST1, UBE2O, MESD, FAM221B, MARCHF3, TKT, CD14, ADGRF5, ENKUR, ADHFE1, SCG2,
DNAH8, TEDDM1, KYAT1, H3C8, TRPM3, ANGPTL6, NLRP12, PPP2R2C, ZFX, SLC35E1, GLB1L, LOC100132146, H1-8, CEP164, MED28, RBM5, PKNOX1, ITGAV, HAPLN2, PABPC4L, KLF1, MOSMO, ELOVL4, SEC24C, MMEL1,
FCAMR, C14orf119, PENK, NOP10, PLIN3, TMOD1, CMA1, LAMP2, PTTG1IP, PKN2, ERMP1, HGS, ZSCAN10, PARN, RNF216, ITIH5, EHD2, TBC1D23, DNM3, DYNLT2B, HTR2B, INPP5B, FAM169A, DNAH1, RAB21,
COA8, GTSF1L, KANK3, ISCU, GML, GOLGB1, DNAJC5B, FIBP, C6orf163, SURF4, DNAAF19, SUFU, IQCJ, RAB13, SAT1, GIP, MAP3K10, EIF4G1, DDIAS, POSTN, ALOX12, DAZAP2, ERAS, ARHGEF1, HAUS1,
TJP3, SLC7A6, TJP1, NFATC1, EXOC3L2, ZNF23, GOLPH3L, CREBZF, RBBP6, MROH7, PRCC, FZD1, MYH10, IMPG2, UPK3BL1, PCOLCE2, RFX1, PLAAT1, EPO, SNED1, NUP93, VCL, ERG, LINGO4, TEX46,
CPSF1, METAP1D, SFR1, PIK3R4, FBXO5, ST7, MXD3, OR13G1, SPAG7, RHOC, ITGA9, SMAD9, C20orf141, UGT2A3, TKTL1, LRCH4, NADSYN1, PPY, PLEKHH2, TCP11X2, ANKRD23, MSANTD3, SERINC5, SMG9, TAS1R3,
MIEF2, CAPN5, RASSF8, SLC9B2, ZFHX4, CHRNE, IER3IP1, TMBIM1, POLA1, CA8, TEX36, PLP2, GMNN, ZNF687, NAV1, GREB1, CFAP126, CCDC127, GALNT15, ATRAID, MRPS18C, TCHP, PEX6, PCBD1, H1-3,
PLEKHG6, SHROOM1, ITM2A, FLT1, TEX56P, TLN1, RACK1, COLEC11, PHACTR4, NOG, RASIP1, DSE, VPS9D1, RPL14, SKP1, RBL2, ACRV1, ZPR1, CCDC177, NIPA2, TTPA, ITGAL, BMP6, RTL8C, CDR2,
UFC1, RAB8A, CFAP161, PRDM14, FFAR4, DDX52, ATP11C, GRM6, VMP1, LRRC20, CTNNAL1, SPCS2, PLD5, PGK1, EPAS1, SBNO2, SLC35F2, HSPA5, DNMT3B, OTOF, CHD4, NHSL1, RIT1, ZNF182, IL40,
WDFY4, ANKDD1B, HEPACAM2, CYP1B1, HOXB4, C1orf174, ITGA3, MRPL4, PRPSAP2, PARP12, DYNC2I1, RNF133, GJA8, TNFSF14, UTS2, TRMU, SLC16A8, H1-6, MZT2A, SLC15A3, ZNF276, ADCYAP1, ATP1A4, TAF15, ZYG11A,
CD82, HOXC8, OASL, ZNRF4, NRG2, VWF, FASTKD3, NHLRC2, IDH2, SLC22A3, PCDHGC3, TMEM196, MUM1, RHOB, UVSSA, CHORDC1, DCP1B, PCSK6, MYL12B, SPATA20, PIGX, ARRDC5, CMTM8, PDHB, TNS2,
PSMG2, MBD4, OR2B11, TEX44, SLC23A3, FTMT, TMEM47, GLYAT, AMDHD1, HIF3A, RAD9A, FAM234B, RAD51D, ITIH2, MEP1B, IGF2R, MARCHF8, BNC2, CCDC47, HLA-DQA1, SCAPER, UTS2B, GIGYF2, PGLYRP2, PXYLP1,
BRD10, PBXIP1, PHB1, CRAMP1, TMF1, IGFBP7, PHF2, BEST1, A3GALT2, SCRT2, ANO1, RPAIN, RSPO1, ZBTB12, UBE2Z, GPN3, NPC2, SIGLEC8, SLC5A8, PITX1, ITGB5, MTOR, FABP4, FBXO36, BPHL,
BBC3, NCOA4, PLCB4, KIF26B, ARL9, NUP153, TEX11, SGMS1, FITM1, PRLR, SLC38A10, RASSF9, WBP1, HELB, H2BC4, ACYP2, LDLR, DDC, PDE7A, EFHC2, RARRES2, LIPT2, ZNF507, LILRB4, GPR75,
INKA1, MMP7, IL22RA1, TIMM29, CTNS, SYN3, KCNQ1, PLEKHG2, CCNDBP1, MAP6D1, DNMT1, TIMP1, RNF152, ISL2, TLK2, ITGAX, PKD1L2, MKRN2OS, GPX2, TGM6, SLC4A9, RAB3GAP2, PFDN5, TSR2, TSEN15,
VSX1, CLDN12, SHLD2, TENT5D, ANGPT4, TIFAB, PDCD2L, VPS4B, IFNB1, PER3, THNSL1, AKAP12, RPS26, PALB2, SULF1, ADGB, NOL4L, NOXRED1, WDR36, STX16, SNAPC4, TOMM20, TBK1, LIPF, TPRG1L,
HGH1, NEK6, ERLIN1, CER1, PAPLN, OR10P1, FXYD4, KCNA7, LAG3, SMPX, CHD7, SLC26A5, LYRM4, ZSCAN29, MYO18A, ZNF35, MYF5, MPST, CDK11A, ZBTB7B, MST1, AXIN1, SREBF1, UPF1, TBC1D8B,
LRRN2, SNORC, VWA5A, MS4A7, LPO, BCL2L1, LIN7C, SAMHD1, PLEKHA2, ILF3, FEZ1, KAT7, MRPS15, DERL3, ZNF385A, MSI1, SPOP, CD109, PIAS2, PSTPIP2, SLC15A5, AMTN, CD93, INTS4, PPP1R3F,
MITF, CFH, SLC26A3, GRIK4, OC90, DHRS13, PAX5, INCA1, BPGM, FGF18, PRDX5, ZNF775, KDM4B, CLEC5A, ADAMTS3, SLC39A2, POU4F1, EFEMP1, PGRMC2, JAK3, COL25A1, NHERF1, CCDC42, VSIG2, MECOM,
SCRN2, STEAP2, FBXO24, DFFA, PRDM11, ZBTB5, DNAI2, RSPH4A, CCDC110, KCNJ16, KPNA7, SLC2A1, UPK3B, HADHB, NANOS1, SGO2, KCNH2, C17orf67, STX2, LRP2BP, CACUL1, RPL24, SLC9A6, RTP1, PPP1R27,
TLL2, BEND3, FCRLA, TMEM215, FABP12, RDH16, PPP2R1A, SMU1, GABRG1, GZMH, C6orf118, ZNF688, HDGF, GARS1, NSUN7, GUCD1, TMX3, RCAN2, RASA1, CD248, TCF7L1, TTI2, NCCRP1, NFYC, AKNA,
ITK, ODAD1, SSRP1, LPIN1, ARHGAP21, DHRS7C, MAVS, CARD6, AUH, CDCP2, PRPF38B, TMCO1, SPESP1, RGS7, NODAL, ZSCAN12, ABHD4, UHRF1, CLK1, LCN9, TAFA4, ADGRF4, CD302, FOXJ1, ARL14,
NT5C3A, DYDC2, RTRAF, COL6A2, SALL4, B3GALT5, GALNTL5, CDKL1, THG1L, PELP1, TMEM250, CPSF2, CCDC38, CASQ2, SPSB1, ANKFN1, LSAMP, ZHX1, ST8SIA1, BANK1, ODAM, HADH, HCN3, SCN10A, PCOLCE,
ODR4, RRH, NIPSNAP2, KRT5, WDR35, TTC16, PMM2, GEM, LRRC3C, LENG1, LMO7, S100A3, GRK5, CTSS, BMF, ISL1, MRPL19, TREX1, SRP72, ALDOC, CFAP95, SIPA1L2, PRRC2C, SPPL2C, KIZ,
CHODL, SAR1B, ALS2CL, LOXL4, FAM50A, COPB2, MEIOB, LY75, GP2, CCT8L2, NFE2, GTF2I, ZNF558, ITGAM, IFT54, BTBD1, APOOL, GGH, ZNF12, COL6A1, PROCR, B4GALNT2, FAM89B, TARS1, RTL3,
SLAIN1, PNN, MMP2, GPHB5, CKAP2L, OOSP2, BANF1, KCNK16, SPATA16, TCERG1L, ARHGAP36, NUBP2, OR6F1, ITGB1, GJA3, CHAF1A, NFATC2, DCLRE1B, NUDT4, USP6NL, PGCKA1, AKAP13, COL11A2, RIN2, DDX5,
CHRNA2, BICRA, TEDC1, BEAN1, GIPC2, PPFIBP1, FSCN3, TRAPPC11, R3HDML, SMAD2, AMD1, PPP1CA, CELSR3, IL6ST, DECR1, FRRS1, THOC3, TSN, PTBP2

Gene list: Entorhinal area, medial part, dorsal zone, layer 4
